# Abnormal left ventricular function

Organism: Homo sapiens
Source: Human Phenotype Ontology gene annotations

Inability of the left ventricle to perform its normal physiologic function. Failure is either due to an inability to contract the left ventricle or the inability to relax completely and fill with blood during diastole.

Genes with this phenotype in their diseases (73):
- ABCG5 (ATP binding cassette subfamily G member 5): Homozygous familial hypercholesterolemia (ORPHA:391665, frequent)
- APOB (apolipoprotein B): Homozygous familial hypercholesterolemia (ORPHA:391665, frequent)
- CITED2 (Cbp/p300 interacting transactivator with ED-rich tail 2): Atrial septal defect, ostium secundum type (ORPHA:99103, occasional)
- MT-TS1 (mitochondrially encoded tRNA serine 1 (UCN)): MELAS syndrome (OMIM:540000)
- MT-TV (mitochondrially encoded tRNA valine): MELAS syndrome (OMIM:540000)
- OTUD5 (OTU deubiquitinase 5): multiple congenital anomalies-neurodevelopmental syndrome, X-linked (OMIM:301056, 2/10)
- PRKG1 (protein kinase cGMP-dependent 1): Familial thoracic aortic aneurysm and aortic dissection (ORPHA:91387, frequent)
- MYPN (myopalladin): Familial isolated restrictive cardiomyopathy (ORPHA:75249, very frequent)
- KIF20A (kinesin family member 20A): Familial isolated restrictive cardiomyopathy (ORPHA:75249, very frequent)
- SDHA (succinate dehydrogenase complex flavoprotein subunit A): Isolated succinate-CoQ reductase deficiency (ORPHA:3208, frequent)
- NKX2-5 (NK2 homeobox 5): Atrial septal defect, ostium secundum type (ORPHA:99103, occasional)
- MT-TS2 (mitochondrially encoded tRNA serine 2 (AGU/C)): MELAS syndrome (OMIM:540000)
- MT-CO3 (mitochondrially encoded cytochrome c oxidase III): MELAS syndrome (OMIM:540000)
- FLNC (filamin C): Familial isolated restrictive cardiomyopathy (ORPHA:75249, very frequent)
- MT-TL1 (mitochondrially encoded tRNA leucine 1 (UUA/G)): MELAS syndrome (OMIM:540000)
- TGFB3 (transforming growth factor beta 3): Familial thoracic aortic aneurysm and aortic dissection (ORPHA:91387, frequent)
- MT-ND5 (mitochondrially encoded NADH dehydrogenase 5): MELAS syndrome (OMIM:540000)
- GATA6 (GATA binding protein 6): Atrial septal defect, ostium secundum type (ORPHA:99103, occasional)
- ACTC1 (actin alpha cardiac muscle 1): Atrial septal defect, ostium secundum type (ORPHA:99103, occasional)
- TGFBR1 (transforming growth factor beta receptor 1): Familial thoracic aortic aneurysm and aortic dissection (ORPHA:91387, frequent)
- EFEMP2 (EGF-like fibulin extracellular matrix protein 2): Familial thoracic aortic aneurysm and aortic dissection (ORPHA:91387, frequent)
- SMAD3 (SMAD family member 3): Familial thoracic aortic aneurysm and aortic dissection (ORPHA:91387, frequent)
- MT-TK (mitochondrially encoded tRNA lysine): MELAS syndrome (OMIM:540000)
- MT-ND1 (mitochondrially encoded NADH dehydrogenase 1): MELAS syndrome (OMIM:540000)
- LDLR (low density lipoprotein receptor): Homozygous familial hypercholesterolemia (ORPHA:391665, frequent)
- FOCAD (focadhesin): liver disease, severe congenital (OMIM:619991, 1/14)
- ABCG8 (ATP binding cassette subfamily G member 8): Homozygous familial hypercholesterolemia (ORPHA:391665, frequent)
- MT-TF (mitochondrially encoded tRNA phenylalanine): MELAS syndrome (OMIM:540000)
- MT-CO1 (mitochondrially encoded cytochrome c oxidase I): MELAS syndrome (OMIM:540000)
- THSD4 (thrombospondin type 1 domain containing 4): Familial thoracic aortic aneurysm and aortic dissection (ORPHA:91387, frequent)
- HEY2 (hes related family bHLH transcription factor with YRPW motif 2): Familial thoracic aortic aneurysm and aortic dissection (ORPHA:91387, frequent)
- ELN (elastin): Familial thoracic aortic aneurysm and aortic dissection (ORPHA:91387, frequent)
- FBN1 (fibrillin 1): Familial thoracic aortic aneurysm and aortic dissection (ORPHA:91387, frequent)
- MT-TH (mitochondrially encoded tRNA histidine): MELAS syndrome (OMIM:540000)
- TLL1 (tolloid like 1): Atrial septal defect, ostium secundum type (ORPHA:99103, occasional)
- MT-ND6 (mitochondrially encoded NADH dehydrogenase 6): MELAS syndrome (OMIM:540000)
- MT-TL2 (mitochondrially encoded tRNA leucine 2 (CUN)): MELAS syndrome (OMIM:540000)
- MYH6 (myosin heavy chain 6): Atrial septal defect, ostium secundum type (ORPHA:99103, occasional)
- CCND1 (cyclin D1): Von Hippel-Lindau disease (ORPHA:892, occasional)
- PCSK9 (proprotein convertase subtilisin/kexin type 9): Homozygous familial hypercholesterolemia (ORPHA:391665, frequent)
- MYLK (myosin light chain kinase): Familial thoracic aortic aneurysm and aortic dissection (ORPHA:91387, frequent)
- SAA1 (serum amyloid A1): AA amyloidosis (ORPHA:85445, occasional)
- TGFBR2 (transforming growth factor beta receptor 2): Familial thoracic aortic aneurysm and aortic dissection (ORPHA:91387, frequent)
- FKRP (fukutin related protein): autosomal recessive limb-girdle muscular dystrophy type 2I (OMIM:607155)
- MT-CO2 (mitochondrially encoded cytochrome c oxidase II): MELAS syndrome (OMIM:540000)
- MT-TC (mitochondrially encoded tRNA cysteine): MELAS syndrome (OMIM:540000)
- TNNI3 (troponin I3, cardiac type): Familial isolated restrictive cardiomyopathy (ORPHA:75249, very frequent)
- MAT2A (methionine adenosyltransferase 2A): Familial thoracic aortic aneurysm and aortic dissection (ORPHA:91387, frequent)
- SMAD4 (SMAD family member 4): Familial thoracic aortic aneurysm and aortic dissection (ORPHA:91387, frequent)
- MYH11 (myosin heavy chain 11): aortic aneurysm, familial thoracic 4 (OMIM:132900); Familial aortic dissection (ORPHA:229, frequent); Familial thoracic aortic aneurysm and aortic dissection (ORPHA:91387, frequent)
- MT-TQ (mitochondrially encoded tRNA glutamine): MELAS syndrome (OMIM:540000)
- NEXN (nexilin F-actin binding protein): autosomal recessive dilated cardiomyopathy 2M (OMIM:621261, 1/1)
- POMT1 (protein O-mannosyltransferase 1): muscular dystrophy-dystroglycanopathy (congenital with impaired intellectual development), type B, 1 (OMIM:613155)
- MT-TW (mitochondrially encoded tRNA tryptophan): MELAS syndrome (OMIM:540000)
- EYA4 (EYA transcriptional coactivator and phosphatase 4): dilated cardiomyopathy 1J (OMIM:605362)
- TGFB2 (transforming growth factor beta 2): Familial thoracic aortic aneurysm and aortic dissection (ORPHA:91387, frequent)
- LDLRAP1 (low density lipoprotein receptor adaptor protein 1): Homozygous familial hypercholesterolemia (ORPHA:391665, frequent)
- TNNT2 (troponin T2, cardiac type): Familial isolated restrictive cardiomyopathy (ORPHA:75249, very frequent)
- TBX20 (T-box transcription factor 20): Atrial septal defect, ostium secundum type (ORPHA:99103, occasional)
- SMAD2 (SMAD family member 2): Familial thoracic aortic aneurysm and aortic dissection (ORPHA:91387, frequent)
- LDB3 (LIM domain binding 3): Late-onset distal myopathy, Markesbery-Griggs type (ORPHA:98912, very rare)
- SDHAF1 (succinate dehydrogenase complex assembly factor 1): Isolated succinate-CoQ reductase deficiency (ORPHA:3208, frequent)
- LMNA (lamin A/C): Familial dilated cardiomyopathy with conduction defect due to LMNA mutation (ORPHA:300751, frequent); Emery-Dreifuss muscular dystrophy 2, autosomal dominant (OMIM:181350, 9/36)
- FOXE3 (forkhead box E3): Familial thoracic aortic aneurysm and aortic dissection (ORPHA:91387, frequent)
- MT-CYB (mitochondrially encoded cytochrome b): MELAS syndrome (OMIM:540000)
- DST (dystonin): lethal congenital contracture syndrome 12 (OMIM:621511, 1/1)
- SDHD (succinate dehydrogenase complex subunit D): Isolated succinate-CoQ reductase deficiency (ORPHA:3208, frequent)
- VHL (von Hippel-Lindau tumor suppressor): Von Hippel-Lindau disease (ORPHA:892, occasional)
- ACTA2 (actin alpha 2, smooth muscle): Familial thoracic aortic aneurysm and aortic dissection (ORPHA:91387, frequent)
- MFAP5 (microfibril associated protein 5): Familial thoracic aortic aneurysm and aortic dissection (ORPHA:91387, frequent)
- LOX (lysyl oxidase): Familial thoracic aortic aneurysm and aortic dissection (ORPHA:91387, frequent)
- GATA4 (GATA binding protein 4): Atrial septal defect, ostium secundum type (ORPHA:99103, occasional)
- SDHB (succinate dehydrogenase complex iron sulfur subunit B): Isolated succinate-CoQ reductase deficiency (ORPHA:3208, frequent)

Genes in whose patients this phenotype was looked for and not seen (1):
- TUBA4A (tubulin alpha 4a): congenital myopathy 26 (OMIM:621225, 0/1)

Further genes annotated to more specific terms (90):
- PPCS (phosphopantothenoylcysteine synthetase)
- DOLK (dolichol kinase)
- PRDM16 (PR/SET domain 16)
- TAFAZZIN (tafazzin, phospholipid-lysophospholipid transacylase)
- ANKRD1 (ankyrin repeat domain 1)
- SLC25A4 (solute carrier family 25 member 4)
- CSRP3 (cysteine and glycine rich protein 3)
- HAND2 (heart and neural crest derivatives expressed 2)
- GDF1 (growth differentiation factor 1)
- FHOD3 (formin homology 2 domain containing 3)
- TXNRD2 (thioredoxin reductase 2)
- BAG3 (BAG cochaperone 3)
- RPL3L (ribosomal protein L3 like)
- ADAMTS19 (ADAM metallopeptidase with thrombospondin type 1 motif 19)
- CAP2 (cyclase associated actin cytoskeleton regulatory protein 2)
- RRAGC (Ras related GTP binding C)
- C10orf71 (chromosome 10 open reading frame 71)
- AARS2 (alanyl-tRNA synthetase 2, mitochondrial)
- DES (desmin)
- ALPK3 (alpha kinase 3)
- SCN5A (sodium voltage-gated channel alpha subunit 5)
- SOX17 (SRY-box transcription factor 17)
- ZMPSTE24 (zinc metallopeptidase STE24)
- COQ4 (coenzyme Q4)
- TAB2 (TGF-beta activated kinase 1 (MAP3K7) binding protein 2)
- DSP (desmoplakin)
- VEZF1 (vascular endothelial zinc finger 1)
- SGCG (sarcoglycan gamma)
- MYZAP (myocardial zonula adherens protein)
- POMT2 (protein O-mannosyltransferase 2)
- FKTN (fukutin)
- MYBPC3 (myosin binding protein C3)
- TPM1 (tropomyosin 1)
- TAF1A (TATA-box binding protein associated factor, RNA polymerase I subunit A)
- DYSF (dysferlin)
- LAMP2 (lysosome associated membrane protein 2)
- GATAD1 (GATA zinc finger domain containing 1)
- PPP1R13L (protein phosphatase 1 regulatory subunit 13 like)
- POPDC2 (popeye domain cAMP effector 2)
- KCNJ2 (potassium inwardly rectifying channel subfamily J member 2)
- SGCD (sarcoglycan delta)
- POLG2 (DNA polymerase gamma 2, accessory subunit)
- LAMA4 (laminin subunit alpha 4)
- ACADVL (acyl-CoA dehydrogenase very long chain)
- ABCC6 (ATP binding cassette subfamily C member 6)
- VCL (vinculin)
- PLN (phospholamban)
- ENPP1 (ectonucleotide pyrophosphatase/phosphodiesterase 1)
- TRIM63 (tripartite motif containing 63)
- RRAGD (Ras related GTP binding D)
- B2M (beta-2-microglobulin)
- TCAP (titin-cap)
- GET3 (guided entry of tail-anchored proteins factor 3, ATPase)
- GNPTAB (N-acetylglucosamine-1-phosphate transferase subunits alpha and beta)
- BAG5 (BAG cochaperone 5)
- MRPL39 (mitochondrial ribosomal protein L39)
- NPPA (natriuretic peptide A)
- FHL2 (four and a half LIM domains 2)
- RAF1 (Raf-1 proto-oncogene, serine/threonine kinase)
- RBM20 (RNA binding motif protein 20)
- PSEN1 (presenilin 1)
- JPH2 (junctophilin 2)
- HMGCR (3-hydroxy-3-methylglutaryl-CoA reductase)
- KLHL24 (kelch like family member 24)
- GTPBP3 (GTP binding protein 3, mitochondrial)
- TTN (titin)
- TMPO (thymopoietin)
- MYH7 (myosin heavy chain 7)
- TWNK (twinkle mtDNA helicase)
- DSG2 (desmoglein 2)
- ABCC9 (ATP binding cassette subfamily C member 9)
- SLC6A6 (solute carrier family 6 member 6)
- LAMA2 (laminin subunit alpha 2)
- CIROZ (ciliated left-right organizer protein containing ZP-N domains)
- GAA (alpha glucosidase)
- ACTN2 (actinin alpha 2)
- CRYAB (crystallin alpha B)
- TNNC1 (troponin C1, slow skeletal and cardiac type)
- NRAP (nebulin related anchoring protein)
- POLG (DNA polymerase gamma, catalytic subunit)
- EMD (emerin)
- PSEN2 (presenilin 2)
- COA6 (cytochrome c oxidase assembly factor 6)
- LMOD2 (leiomodin 2)
- NR2F2 (nuclear receptor subfamily 2 group F member 2)
- TOP3A (DNA topoisomerase III alpha)
- TTR (transthyretin)
- DMD (dystrophin)
- FLII (FLII actin remodeling protein)
- RRM2B (ribonucleotide reductase regulatory TP53 inducible subunit M2B)

Identifier: HP:0005162
Synonyms: Impaired left ventricular function; Left ventricular dysfunction; Left ventricular failure; Left ventricular impairment; Left-sided heart failure
Parent terms: is a Abnormal cardiac ventricular function
Child terms with annotated genes: Left ventricular diastolic dysfunction (7); Left ventricular systolic dysfunction (95); Abnormal regional left ventricular contraction (1); Left ventricular outflow tract obstruction (9); Abnormal left ventricular end-diastolic volume (24); Elevated left ventricular end-diastolic diameter (5); Abnormal left ventricular ejection fraction (62)
